MP_ENLARGED_AXILLARY_LYMPH_NODES
Mus musculus, MSigDB 2026.2.Mm, Mammalian Phenotype Ontology

increased size of the lymph nodes located around the axillary vein that receive lymphatic drainage from the upper or forelimb, scapular region and pectoral region

Exact source: MP:0009631

Members (5):
Plcd1, Cebpb, Prkch, Top3b, Il6st
